ear development
Mus musculus, miEAA, miRPathDB GO Biological process mature

microRNAs (6):
- mmu-miR-148a-3p
- mmu-miR-148b-3p
- mmu-miR-152-3p
- mmu-miR-1960
- mmu-miR-378a-3p
- mmu-miR-509-5p
